Organism: Mus musculus
Source: Rat Genome Database disease ontology annotations
Further genes annotated only to more specific terms: 305
Evidence codes: IAGP association of genotype and phenotype; IMP mutant phenotype; ISO sequence orthology

Genes annotated directly (17):
- Tardbp (TAR DNA binding protein): ISO PMID:18288693; ISO from ClinVar PMID:18372902
- Optn (optineurin): ISO from ClinVar PMID:28089114
- Aif1 (allograft inflammatory factor 1): ISO PMID:18931666
- Gstt1 (glutathione S-transferase, theta 1): susceptibility, ISO PMID:10215103
- Gars1 (glycyl-tRNA synthetase 1): ISO from ClinVar
- Mpz (myelin protein zero): ISO from ClinVar PMID:25741868
- Prdx3 (peroxiredoxin 3): ISO from CTD PMID:16702190
- Slc52a3 (solute carrier protein family 52, member 3): ISO from ClinVar PMID:25741868
- Sod1 (superoxide dismutase 1, soluble): ISO PMID:11717358; ISO from ClinVar PMID:15258228; ISO from CTD PMID:16702190
- Htra2 (HtrA serine peptidase 2): IMP PMID:22976834 | treatment, ISO PMID:22976834
- Tbk1 (TANK-binding kinase 1): ISO from ClinVar PMID:21447600
- Pnpla6 (patatin-like phospholipase domain containing 6): ISO from CTD PMID:18313024
- Nek1 (NIMA (never in mitosis gene a)-related expressed kinase 1): ISO from ClinVar PMID:25741868
- Rhot1 (ras homolog family member T1): IAGP from MouseDO
- Nos1 (nitric oxide synthase 1, neuronal): ISO PMID:12200626
- Vim (vimentin): ISO from CTD PMID:16831193
- Mt3 (metallothionein 3): ISO PMID:16382788

Disease: motor neuron disease
A neurodegenerative disease that is located in the motor neurons.
Identifier: DOID:231
Synonyms: familial motor neuron disease; Lower Motor Neuron Disease; motor neuron diseases; Motor System Disease; Motor System Diseases; secondary motor neuron disease
Parent terms: is a neurodegenerative disease; is a neuromuscular disease
Child terms with annotated genes: spinal muscular atrophy (82); progressive muscular atrophy (2); progressive bulbar palsy (10); MOTOR NEURON ATROPHY (247); Primary Lateral Sclerosis Juvenile (1)
